# Zfp217 (zinc finger protein 217) (part 1 of 3)

Organism: Mus musculus
Source: TFLink, small- and large-scale evidence

Targets (7900):
1110004F10Rik, 1500011B03Rik, 1700056E22Rik, 1700102P08Rik, 1810010H24Rik, 1810024B03Rik, 1810062G17Rik, 2010109A12Rik, 2010315B03Rik, 2210016L21Rik, 2210418O10Rik, 2310061I04Rik, 2410002F23Rik, 2510039O18Rik, 2610008E11Rik, 2610021A01Rik, 2610318N02Rik, 2700049A03Rik, 2810021J22Rik, 3110070M22Rik, 3300002I08Rik, 4833439L19Rik, 4930447C04Rik, 4930503L19Rik, 4930519P11Rik,
4930524J08Rik, 4930544D05Rik, 4930550C14Rik, 4933408J17Rik, 4933424G06Rik, 4933427D14Rik, 6330409D20Rik, 6430548M08Rik, 8030474K03Rik, 9130213A22Rik, 9430015G10Rik, 9430097D07Rik, 9530068E07Rik, A2m, A330017A19Rik, A730071L15Rik, A930004D18Rik, AA474408, Aaas, Aak1, Aamdc, Aamp, Aar2, Aars1, Aars2,
Aarsd1, Aasdh, Aasdhppt, Aatf, Abat, Abca5, Abca7, Abcb10, Abcb1b, Abcb6, Abcb7, Abcb8, Abcc1, Abcc10, Abcc4, Abcd1, Abcd3, Abcd4, Abcf2, Abcf3, Abcg1, Abcg2, Abhd10, Abhd11, Abhd12,
Abhd13, Abhd14a, Abhd14b, Abhd15, Abhd16a, Abhd17a, Abhd17b, Abhd17c, Abhd18, Abhd2, Abhd3, Abhd4, Abhd5, Abhd8, Abi1, Abl2, Ablim1, Abraxas1, Abraxas2, Abtb1, Abtb2, Acaa1b, Acaa2, Acaca, Acacb,
Acad10, Acad11, Acad12, Acad8, Acad9, Acadm, Acads, Acadsb, Acadvl, Acap2, Acap3, Acat1, Acat2, Acbd3, Acbd4, Acbd5, Acbd6, Acd, Acer2, Acer3, Acin1, Ackr3, Aco2, Acot1, Acot11,
Acot13, Acot7, Acot8, Acot9, Acox1, Acox3, Acp2, Acp6, Acrbp, Acsf2, Acsl1, Acsl3, Acsl4, Acss1, Acss2, Actb, Actg1, Actl6a, Actn1, Actn2, Actn3, Actn4, Actr10, Actr1a, Actr1b,
Actr2, Actr3, Actr3b, Actr5, Actr6, Actr8, Acvr1, Acvr1b, Acvr2a, Acvr2b, Acy3, Acyp1, Adam10, Adam19, Adam22, Adam23, Adam9, Adamts1, Adamts7, Adamtsl4, Adamtsl5, Adap2, Adar, Adarb1, Adat1,
Adck2, Adck5, Adcy9, Adcyap1r1, Add1, Add3, Adgra3, Adgrb2, Adgrl1, Adgrv1, Adi1, Adipor1, Adipor2, Adm2, Adnp2, Ado, Adora2b, Adpgk, Adprm, Adprs, Adrb2, Adrm1, Adss1, Adss2, Aebp2,
Aen, Afap1, Afap1l1, Afdn, Aff1, Aff4, Afg2a, Afg3l1, Afg3l2, Afmid, Aga, Agap1, Agap3, Agbl3, Agbl5, Agfg1, Agfg2, Aggf1, Agk, Ago1, Ago2, Ago3, Ago4, Agpat1, Agpat2,
Agpat3, Agps, Agrn, Agrp, Agtpbp1, Agtr1a, Agtrap, Ahctf1, Ahcy, Ahcyl1, Ahcyl2, Ahdc1, Ahi1, Ahnak, Ahnak2, Ahsa1, Ahsa2, AI987944, Aida, Aifm2, Aimp2, Aip, Ak3, Ak5, Ak6,
Ak8, Ak9, Akap1, Akap10, Akap11, Akap13, Akap8, Akirin1, Akirin2, Akr1b1, Akr1e1, Akr7a5, Akt1, Akt1s1, Aktip, Alad, Alas1, Aldh16a1, Aldh1b1, Aldh2, Aldh3a2, Aldh4a1, Aldh6a1, Aldh7a1, Aldh9a1,
Aldoa, Aldoc, Alg1, Alg10, Alg11, Alg12, Alg13, Alg14, Alg2, Alg3, Alg5, Alg6, Alkbh1, Alkbh2, Alkbh3, Alkbh5, Alkbh6, Alkbh7, Alms1, Alox12, Aloxe3, Als2cl, Alyref, Alyref2, Ambra1,
Amd1, Amdhd2, Amhr2, Amigo2, Amigo3, Ammecr1, Amot, Amotl2, Ampd2, Anapc1, Anapc11, Anapc13, Anapc15, Anapc16, Anapc2, Anapc5, Anapc7, Angel1, Angel2, Angptl2, Ank, Ank2, Ank3, Ankef1, Ankfy1,
Ankhd1, Ankib1, Ankle1, Ankle2, Ankmy2, Ankra2, Ankrd10, Ankrd12, Ankrd13a, Ankrd13d, Ankrd16, Ankrd17, Ankrd24, Ankrd26, Ankrd27, Ankrd28, Ankrd37, Ankrd39, Ankrd46, Ankrd50, Ankrd54, Ankrd6, Ankrd9, Anks1, Anks3,
Ankzf1, Anln, Ano10, Ano9, Anp32b, Anp32e, Anpep, Antkmt, Anxa11, Anxa2, Anxa5, Ap1ar, Ap1b1, Ap1g1, Ap1s2, Ap1s3, Ap2a1, Ap2a2, Ap2b1, Ap2m1, Ap2s1, Ap3b1, Ap3d1, Ap3s1, Ap4b1,
Ap4e1, Ap4m1, Ap5m1, Apaf1, Apba3, Apbb1, Apbb2, Apbb3, Apc, Apcdd1, Apeh, Apela, Apex1, Apex2, Aph1a, Aph1b, Api5, Aplf, Aplp1, Aplp2, Apmap, Apobec1, Apobec3, Apoe, Apoo,
App, Appbp2, Appl1, Appl2, Aprt, Aqp3, Aqr, Araf, Arap1, Arap2, Arc, Arcn1, Arel1, Arf1, Arf2, Arf4, Arf5, Arf6, Arfgap1, Arfgap3, Arfgef2, Arfrp1, Arglu1, Arhgap1, Arhgap10,
Arhgap11a, Arhgap12, Arhgap17, Arhgap18, Arhgap19, Arhgap21, Arhgap23, Arhgap26, Arhgap27, Arhgap28, Arhgap29, Arhgap35, Arhgap39, Arhgap4, Arhgap44, Arhgap45, Arhgap8, Arhgdia, Arhgef1, Arhgef10, Arhgef10l, Arhgef11, Arhgef12, Arhgef17, Arhgef19,
Arhgef25, Arhgef39, Arhgef4, Arhgef40, Arhgef5, Arhgef7, Arhgef9, Arid2, Arid3a, Arid3b, Arid4a, Arid4b, Arid5a, Arih1, Arih2, Ark2n, Arl1, Arl10, Arl13b, Arl14ep, Arl15, Arl16, Arl2bp, Arl3, Arl4a,
Arl4c, Arl5a, Arl5b, Arl5c, Arl6ip1, Arl6ip4, Arl6ip5, Arl6ip6, Arl8a, Arl8b, Armc1, Armc10, Armc2, Armc6, Armc7, Armc8, Armc9, Armcx1, Armcx2, Armh4, Arnt, Arnt2, Arpc1a, Arpc2, Arpc4,
Arpc5, Arpc5l, Arpp19, Arrdc1, Arrdc2, Arrdc3, Arrdc4, Arsa, Arsg, Artn, Arv1, Arvcf, Asah1, Asap1, Asap2, Asb13, Asb15, Asb3, Asb6, Asb7, Ascc1, Ascl2, Asf1a, Asf1b, Ash1l,
Ash2l, Asl, Asns, Asnsd1, Aspscr1, Asrgl1, Aste1, Asxl1, Asxl2, Atad1, Atad2b, Atad3a, Atad5, Atat1, Atf1, Atf2, Atf4, Atf5, Atf6, Atf7ip, Atf7ip2, Atg101, Atg12, Atg13, Atg16l1,
Atg2a, Atg3, Atg4c, Atg4d, Atg5, Atg9a, Atic, Atl1, Atl2, Atl3, Atmin, Atn1, Atoh7, Atosa, Atosb, Atp10a, Atp10d, Atp11a, Atp11b, Atp12a, Atp13a1, Atp13a2, Atp13a3, Atp1a3, Atp1b1,
Atp1b2, Atp1b3, Atp23, Atp2a2, Atp2a3, Atp2b1, Atp2b2, Atp2b4, Atp2c1, Atp2c2, Atp5f1a, Atp5f1b, Atp5f1c, Atp5f1d, Atp5f1e, Atp5if1, Atp5mc1, Atp5mc2, Atp5mc3, Atp5mf, Atp5mg, Atp5mj, Atp5mk, Atp5pb, Atp5pd,
Atp5po, Atp6ap2, Atp6v0a1, Atp6v0a4, Atp6v0b, Atp6v0e, Atp6v0e2, Atp6v1a, Atp6v1b2, Atp6v1c1, Atp6v1d, Atp6v1g1, Atp6v1g2, Atp6v1h, Atp7a, Atp7b, Atp8a1, Atp8b2, Atp8b3, Atp9b, Atpaf2, Atpsckmt, Atr, Atraid, Atrip,
Atrn, Atrnl1, Atrx, Atxn10, Atxn1l, Atxn2, Atxn2l, Atxn7l3, Atxn7l3b, AU040320, AU041133, Auh, Aunip, Aurkaip1, Aurkb, Auts2, Aven, Avl9, Avpi1, AW554918, Axdnd1, Axin1, Axin2, Axl, AY074887,
Azin1, Azin2, B2m, B3galt1, B3galt6, B3gat3, B3glct, B3gnt5, B4galnt3, B4galnt4, B4galt2, B4galt3, B4galt4, B4galt5, B4galt6, B4galt7, B4gat1, B9d1, B9d2, Babam1, Bace1, Bad, Bag1, Bag2, Bag3,
Bag4, Bag5, Bahcc1, Bahd1, Baiap2, Baiap2l1, Bambi, Banf1, Bap1, Bard1, Basp1, Baz1b, Bbc3, Bbip1, Bbof1, Bbs10, Bbs12, Bbs5, Bbs7, Bbx, BC024978, BC025920, BC049762, BC051142, Bcam,
Bcap31, Bcar3, Bcas3, Bcat1, Bcat2, Bccip, Bcdin3d, Bckdha, Bckdhb, Bckdk, Bcl10, Bcl2l1, Bcl2l11, Bcl2l13, Bcl2l2, Bcl3, Bcl6, Bcl7a, Bcl7b, Bcl7c, Bcl9, Bclaf3, Bcr, Bdh1, Bdp1,
Becn1, Bend4, Best1, Bet1l, Bhlhb9, Bhlhe40, Bicd1, Bicd2, Bicdl1, Bid, Bik, Bin2, Birc5, Birc6, Bivm, Blcap, Blm, Blmh, Bloc1s2, Bloc1s3, Bloc1s4, Bloc1s5, Bltp1, Bltp3a, Bltp3b,
Blvra, Blvrb, Bmal1, Bmf, Bmp2, Bmp2k, Bmp8a, Bmpr1a, Bmpr2, Bms1, Bmyc, Bnip1, Bnip2, Bnip3, Bnip3l, Bod1l, Bola1, Bola3, Bop1, Borcs5, Borcs8, Bphl, Bpnt1, Bpnt2, Bptf,
Brap, Brat1, Brca1, Brca2, Brcc3, Brd1, Brd10, Brd2, Brd3, Brd4, Brd7, Brd9, Brf1, Bri3, Bri3bp, Brix1, Brk1, Brms1, Brms1l, Brox, Brpf1, Brpf3, Brwd1, Brwd3, Bscl2,
Bsdc1, Bsg, Bspry, Btaf1, Btbd1, Btbd10, Btbd2, Btbd3, Btbd7, Btd, Btf3, Btg1, Btg2, Btg3, Btrc, Bub1b, Bub3, Bud13, Bud31, Bysl, Bzw1, Bzw2, C1d, C1galt1c1, C1qbp,
C1ql1, C1ql4, C2, C2cd3, C2cd4b, C2cd4c, C2cd5, C3, C8g, Ca12, Ca13, Ca2, Ca7, Caap1, Cab39, Cab39l, Cables2, Cabp1, Cabyr, Cacfd1, Cacna1a, Cacna1b, Cacnb1, Cacnb3, Cacng5,
Cactin, Cacul1, Cacybp, Cad, Cadm1, Cadm4, Cage1, Calca, Calcoco1, Cald1, Calm1, Calm2, Calm3, Calr, Calu, Camk1, Camk2d, Camk2g, Camk2n1, Camkk2, Camkmt, Camkv, Caml, Camsap1, Camsap2,
Camta1, Camta2, Cand1, Cant1, Canx, Cap1, Capn15, Capn5, Capn7, Capns1, Caprin1, Caprin2, Capza1, Capzb, Card10, Carf, Carhsp1, Carmil1, Carnmt1, Cars1, Cars2, Cask, Caskin1, Caskin2, Casp2,
Casp3, Casp6, Casp8ap2, Casp9, Cast, Casz1, Cat, Catsper2, Catsperd, Catspere2, Cavin1, Cbarp, Cbfb, Cbll1, Cbln1, Cbln3, Cbr1, Cbr4, Cbs, Cbx1, Cbx2, Cbx4, Cbx5, Cbx6, Cbx7,
Cby1, Cc2d1b, Ccdc107, Ccdc112, Ccdc117, Ccdc12, Ccdc127, Ccdc13, Ccdc134, Ccdc136, Ccdc137, Ccdc14, Ccdc148, Ccdc157, Ccdc158, Ccdc159, Ccdc163, Ccdc167, Ccdc17, Ccdc174, Ccdc18, Ccdc186, Ccdc191, Ccdc25, Ccdc28a,
Ccdc32, Ccdc34, Ccdc40, Ccdc47, Ccdc50, Ccdc51, Ccdc57, Ccdc6, Ccdc60, Ccdc61, Ccdc62, Ccdc66, Ccdc68, Ccdc71, Ccdc74a, Ccdc77, Ccdc78, Ccdc82, Ccdc85c, Ccdc87, Ccdc88a, Ccdc88c, Ccdc9, Ccdc92, Ccdc93,
Ccdc97, Ccl25, Ccn1, Ccn2, Ccna2, Ccnb1, Ccnb1ip1, Ccnb2, Ccnc, Ccnd1, Ccnd3, Ccndbp1, Ccne1, Ccne2, Ccnf, Ccng1, Ccng2, Ccnh, Ccni, Ccnjl, Ccnk, Ccnl1, Ccnl2, Ccno, Ccnq,
Ccnt1, Ccnt2, Ccny, Ccnyl1, Ccp110, Ccpg1, Ccs, Ccsap, Ccser2, Cct2, Cct3, Cct4, Cct5, Cct6b, Cct7, Cct8, Ccz1, Cd151, Cd164, Cd164l2, Cd24a, Cd2ap, Cd2bp2, Cd320, Cd37,
Cd40, Cd47, Cd59b, Cd63, Cd68, Cd81, Cd9, Cda, Cdadc1, Cdan1, Cdc123, Cdc14b, Cdc16, Cdc20, Cdc23, Cdc25a, Cdc25b, Cdc26, Cdc27, Cdc34, Cdc37, Cdc37l1, Cdc40, Cdc42, Cdc42bpa,
Cdc42bpb, Cdc42ep1, Cdc42ep3, Cdc42ep4, Cdc42se1, Cdc42se2, Cdc45, Cdc50a, Cdc5l, Cdc6, Cdc7, Cdc73, Cdca2, Cdca4, Cdca5, Cdca7, Cdcp1, Cdh1, Cdh23, Cdh24, Cdh3, Cdh4, Cdin1, Cdip1, Cdk1,
Cdk10, Cdk12, Cdk13, Cdk14, Cdk16, Cdk19, Cdk2, Cdk20, Cdk2ap1, Cdk2ap2, Cdk4, Cdk5, Cdk5r1, Cdk5rap1, Cdk5rap3, Cdk6, Cdk7, Cdk9, Cdkl3, Cdkl5, Cdkn1a, Cdkn1c, Cdkn2aip, Cdkn2b, Cdkn2d,
Cdkn3, Cdnf, Cdo1, Cdon, Cdpf1, Cdr2, Cdr2l, Cds1, Cds2, Cdt1, Cdv3, Cdyl2, Cebpa, Cecr2, Celf1, Celf5, Celsr1, Celsr2, Celsr3, Cemip2, Cenatac, Cend1, Cenpa, Cenpb, Cenpc1,
Cenpe, Cenpf, Cenph, Cenpi, Cenpk, Cenpl, Cenpm, Cenpn, Cenpo, Cenpp, Cenpt, Cenpu, Cenpv, Cenpw, Cenpx, Cep131, Cep152, Cep162, Cep170b, Cep192, Cep250, Cep290, Cep41, Cep55, Cep57,
Cep57l1, Cep63, Cep68, Cep70, Cep72, Cep76, Cep78, Cep83, Cep85, Cep85l, Cep89, Cep95, Cep97, Cept1, Cercam, Cerkl, Cers2, Cers4, Cers6, Cetn2, Cetn4, Cfap119, Cfap126, Cfap184, Cfap20,
Cfap210, Cfap298, Cfap300, Cfap410, Cfap44, Cfap45, Cfap46, Cfap52, Cfap57, Cfap74, Cfap97, Cfap97d1, Cfdp1, Cfl1, Cfl2, Cggbp1, Cgn, Cgnl1, Cgref1, Chac1, Chac2, Champ1, Chchd1, Chchd3, Chchd7,
Chd1, Chd1l, Chd2, Chd4, Chd5, Chd6, Chek2, Chfr, Chga, Chic1, Chic2, Chid1, Chka, Chmp2a, Chmp2b, Chmp3, Chmp4b, Chmp4c, Chmp5, Chmp7, Chordc1, Chp1, Chpf, Chpf2, Chpt1,
Chrac1, Chrna4, Chrna7, Chst11, Chst14, Chst2, Chst8, Chsy1, Chsy3, Chtf18, Chtf8, Chuk, Churc1, Ciao2b, Ciapin1, Cib1, Cib2, Cic, Cilk1, Cinp, Cip2a, Cirbp, Cirsr, Cited2, Cited4,
Ciz1, Ckap2, Ckap2l, Ckap4, Ckb, Cklf, Ckmt1, Cks1b, Cks2, Clasp1, Clasrp, Clba1, Clcc1, Clcn2, Clcn7, Cldn12, Cldn4, Cldn7, Cldnd1, Clgn, Clhc1, Clic1, Clic4, Clint1, Clip2,
Clip3, Clk1, Clk2, Clk4, Cln5, Cln6, Cln8, Clock, Clp1, Clpb, Clpp, Clptm1, Clptm1l, Clpx, Clspn, Cltb, Cltc, Clu, Cluh, Clybl, Cmas, Cmc2, Cmc4, Cmip, Cmpk1,
Cmtm4, Cmtm6, Cmtm7, Cmtm8, Cmtr1, Cmtr2, Cnbd2, Cnbp, Cndp2, Cnep1r1, Cnih1, Cnih4, Cnksr1, Cnksr3, Cnn2, Cnn3, Cnnm1, Cnnm2, Cnnm3, Cnnm4, Cnot1, Cnot10, Cnot2, Cnot3, Cnot7,
Cnot8, Cnot9, Cnp, Cnpy1, Cnpy2, Cnpy3, Cnpy4, Cntd1, Cntrob, Coa3, Coa6, Coa7, Coa8, Coasy, Cobl, Cog2, Cog3, Cog4, Cog5, Cog6, Cog7, Cog8, Coil, Col18a1, Col22a1,
Col4a1, Col4a2, Col5a3, Colgalt1, Commd1, Commd10, Commd1b, Commd2, Commd3, Commd5, Commd8, Comt, Comtd1, Cop1, Copb1, Copb2, Cope, Copg1, Copg2, Coprs, Cops2, Cops4, Cops6, Cops7a, Cops7b,
Cops9, Copz1, Coq2, Coq4, Coq5, Coq6, Coq8a, Coq9, Coro1b, Coro1c, Coro6, Cox10, Cox11, Cox14, Cox16, Cox17, Cox4i1, Cox5b, Cox5b-ps, Cox6a1, Cox6b2, Cox6c, Cox7a2, Cox7b, Cox8a,
Coxfa4, Cpap, Cpd, Cpe, Cpeb2, Cpeb3, Cplane1, Cplane2, Cpm, Cpne1, Cpne3, Cpne7, Cpne8, Cpox, Cpsf1, Cpsf2, Cpsf4, Cpsf4l, Cpsf6, Cpsf7, Cpt1a, Cpt2, Cptp, Cpxm1, Crabp1,
Cracd, Cracr2b, Cramp1, Crat, Crb2, Crb3, Crbn, Crcp, Creb1, Creb3l2, Creb3l4, Crebl2, Crebrf, Crebzf, Creg1, Creld2, Crem, Crip1, Crip2, Cript, Cripto, Crk, Crkl, Crlf3, Crmp1,
Crocc, Crot, Cry1, Cry2, Crybg1, Crygn, Cryl1, Cryzl1, Cryzl2, Cs, Csde1, Cse1l, Csk, Csnk1d, Csnk1e, Csnk1g1, Csnk1g2, Csnk2a2, Csnk2b, Cspp1, Csrnp2, Csrp1, Csrp2, Cst3, Cstb,
Cstf2, Ctbp1, Ctbs, Ctc1, Ctcf, Ctdnep1, Ctdp1, Ctdsp1, Ctdsp2, Ctdspl, Ctdspl2, Ctf1, Cth, Ctnna1, Ctnnal1, Ctnnb1, Ctnnbip1, Ctnnbl1, Ctnnd1, Ctns, Ctr9, Ctsa, Ctsb, Ctsc, Ctsd,
Ctsl, Ctsz, Cttn, Cttnbp2nl, Ctu1, Ctu2, Ctxn1, Cuedc2, Cul3, Cul4a, Cul4b, Cwf19l2, Cx3cl1, Cxadr, Cxcr4, Cyb561a3, Cyb561d1, Cyb5a, Cyb5b, Cyb5d2, Cyb5r1, Cyb5r4, Cyb5rl, Cyba, Cybc1,
Cyc1, Cyfip1, Cyfip2, Cyhr1, Cyld, Cyp20a1, Cyp27a1, Cyp4f13, Cyp4f17, Cyp51, Cyren, Cyria, Cyrib, Cysrt1, Cystm1, Cyth1, Cyth3, D16Ertd472e, D2hgdh, D330020A13Rik, D3Ertd751e, D430019H16Rik, D630045J12Rik, D8Ertd738e, D930048N14Rik,
Daam1, Dab1, Dab2, Dab2ip, Dact1, Dact3, Dad1, Dag1, Daglb, Dap3, Dapk1, Dapk2, Dapp1, Dars1, Dars2, Dazap2, Dbf4, Dbil5, Dbp, Dbr1, Dcaf1, Dcaf10, Dcaf12, Dcaf12l1, Dcaf13,
Dcaf15, Dcaf4, Dcaf5, Dcaf6, Dcaf7, Dcaf8, Dcakd, Dcbld1, Dcbld2, Dck, Dclk2, Dclre1a, Dclre1b, Dclre1c, Dcp1a, Dcp1b, Dcp2, Dcph1, Dcps, Dctn2, Dctn3, Dctn4, Dctpp1, Dcun1d1, Dcun1d3,
Dcun1d4, Dcun1d5, Dcxr, Dda1, Ddah2, Ddb1, Ddb2, Ddhd1, Ddhd2, Ddi2, Ddias, Ddit3, Ddit4, Ddit4l, Ddost, Ddrgk1, Ddt, Ddx1, Ddx11, Ddx17, Ddx18, Ddx19a, Ddx19b, Ddx20, Ddx21,
Ddx23, Ddx24, Ddx25, Ddx27, Ddx31, Ddx39a, Ddx39b, Ddx41, Ddx42, Ddx43, Ddx46, Ddx49, Ddx50, Ddx54, Ddx56, Ddx59, Ddx6, Decr1, Dedd2, Def6, Def8, Degs1, Dek, Dele1, Dennd10,
Dennd11, Dennd1a, Dennd2a, Dennd3, Dennd4a, Dennd4b, Dennd4c, Dennd5a, Denr, Depdc1a, Depdc1b, Depdc5, Depdc7, Dera, Derl1, Derl2, Derl3, Derpc, Desi1, Desi2, Det1, Dexi, Dgat1, Dgat2, Dgcr2,
Dgcr8, Dgka, Dgkd, Dgke, Dgkq, Dhcr24, Dhcr7, Dhdh, Dhfr, Dhodh, Dhps, Dhrs1, Dhrs13, Dhrs4, Dhrs7, Dhrs7b, Dhtkd1, Dhx15, Dhx16, Dhx30, Dhx32, Dhx33, Dhx34, Dhx36, Dhx8,
Dhx9, Diablo, Diaph1, Diaph2, Diaph3, Dido1, Dimt1, Dip2a, Dip2b, Dip2c, Dipk1a, Dipk2a, Dis3l, Disp1, Disp3, Dkc1, Dlc1, Dld, Dlec1, Dlg1, Dll1, Dll3, Dlst, Dmac1, Dmac2,
Dmac2l, Dmap1, Dmd, Dmtf1, Dmwd, Dmxl1, Dna2, Dnaaf1, Dnaaf19, Dnaaf5, Dnaaf6, Dnah1, Dnai1, Dnai4, Dnai7, Dnaja1, Dnaja3, Dnaja4, Dnajb1, Dnajb12, Dnajb14, Dnajb2, Dnajb4, Dnajb9, Dnajc1,
Dnajc11, Dnajc12, Dnajc13, Dnajc14, Dnajc17, Dnajc18, Dnajc21, Dnajc24, Dnajc25, Dnajc28, Dnajc3, Dnajc5, Dnajc6, Dnajc8, Dnajc9, Dnal1, Dnali1, Dnase1l1, Dnase2a, Dnd1, Dnm1, Dnm1l, Dnm2, Dnmt1, Dnmt3a,
Dnmt3l, Dnpep, Dnph1, Dnttip1, Dnttip2, Dock1, Dock11, Dock4, Dock6, Dock9, Dolk, Dolpp1, Donson, Dop1a, Dop1b, Dpf1, Dpf2, Dph2, Dph5, Dph6, Dph7, Dpm1, Dpm2, Dpm3, Dpp7,
Dpp8, Dppa5a, Dpy19l1, Dpy19l3, Dpy19l4, Dpy30, Dpyd, Dpysl2, Dr1, Dram1, Dram2, Drap1, Draxin, Drc10, Drc3, Drc4, Drc5, Drc8, Drg1, Drg2, Drosha, Dscc1, Dsel, Dst, Dtd1,
Dtd2, Dtl, Dtnb, Dtnbp1, Dtwd1, Dtx2, Dtymk, Dus1l, Dus2, Dus4l, Dusp1, Dusp10, Dusp12, Dusp14, Dusp15, Dusp16, Dusp18, Dusp19, Dusp23, Dusp28, Dusp3, Dusp4, Dusp6, Dusp7, Dusp8,
Dusp9, Dut, Dvl1, Dvl2, Dvl3, Dxo, Dym, Dync1h1, Dync1i2, Dync1li1, Dync1li2, Dync2h1, Dync2i1, Dynll1, Dynll2, Dynlrb1, Dynlt1, Dyrk1a, Dyrk2, Dyrk3, Dysf, Dzank1, Dzip1, Dzip3, E2f1,
E2f3, E2f4, E2f5, E2f6, E2f7, E2f8, Eaf1, Eaf2, Eapp, Ears2, Ebag9, Ebna1bp2, Ebp, Ebpl, Ecd, Ece1, Ece2, Ech1, Echdc2, Echdc3, Echs1, Eci1, Eci2, Eda, Eda2r,
Edc3, Edc4, Edem3, Eed, Eef1a1, Eef1akmt1, Eef1akmt3, Eef1akmt4, Eef1b2, Eef1d, Eef1e1, Eef2, Eef2k, Eefsec, Eeig1, Eeig2, Eepd1, Efcab12, Efcab14, Efcab3, Efcab7, Efcab9, Efemp2, Efhd2, Efna1,
Efna2, Efna3, Efnb1, Efnb2, Efnb3, Efr3a, Efr3b, Eftud2, Egfl7, Egln1, Egln2, Egln3, Egr1, Ehbp1l1, Ehd3, Ehd4, Ehhadh, Ehmt1, Ei24, Eid2, Eid2b, Eif1, Eif1a, Eif1ad, Eif1b,
Eif2a, Eif2ak1, Eif2ak2, Eif2ak3, Eif2ak4, Eif2b1, Eif2b3, Eif2d, Eif2s1, Eif2s3x, Eif3a, Eif3b, Eif3c, Eif3d, Eif3g, Eif3j1, Eif3j2, Eif3l, Eif4a1, Eif4a2, Eif4e, Eif4e2, Eif4ebp1, Eif4ebp2, Eif4enif1,
Eif4g1, Eif4g2, Eif4h, Eif5, Eif5a, Eif5a2, Eif5b, Eif6, Eipr1, Elac1, Elac2, Elavl1, Elavl2, Elavl3, Elf1, Elf2, Elf3, Elf4, Elk1, Elk3, Elk4, Ell2, Ell3, Elmo2, Elmod2,
Elmod3, Eloa, Elob, Eloc, Elovl1, Elp2, Elp3, Elp5, Emb, Emc10, Emc3, Emc4, Emc6, Emc7, Emc8, Emc9, Emd, Eme2, Emg1, Emid1, Eml2, Eml3, Eml5, Emp2, Emsy,
Emx1, Enc1, Endog, Eng, Engase, Enkd1, Enkur, Eno1, Eno2, Enox2, Enpp4, Ensa, Entpd2, Entpd5, Entpd6, Entpd7, Entr1, Entrep1, Entrep3, Eny2, Ep300, Ep400, Epas1, Epb41, Epb41l2,
Epb41l5, Epc1, Epc2, Epdr1, Epha1, Epha2, Epha4, Epha7, Ephb2, Ephb3, Ephb4, Ephb6, Ephx1, Ephx2, Epm2aip1, Epn1, Epn2, Epo, Epop, Eprs1, Eps15, Eps15l1, Eps8, Eras, Erbb2,
Erbb3, Erc1, Ercc3, Ercc4, Ercc5, Ercc6, Ercc6l, Ergic1, Ergic2, Erh, Eri1, Eri2, Eri3, Erich1, Erich2, Erlec1, Erlin1, Ermp1, Ern1, Ero1a, Ero1b, Erp29, Erp44, Errfi1, Esam,
Esco1, Esco2, Esd, Espl1, Espn, Esrp1, Esrra, Esrrb, Ess2, Esyt1, Esyt2, Esyt3, Etaa1, Etf1, Etfa, Etfb, Etfbkmt, Etfdh, Etfrf1, Etl4, Etnk1, Ets1, Ets2, Etv3, Etv5,
Evc, Evc2, Evi5, Evl, Ewsr1, Exd1, Exoc2, Exoc3, Exoc5, Exoc6, Exoc6b, Exoc8, Exog, Exosc10, Exosc2, Exosc3, Exosc4, Exosc5, Exosc7, Exosc8, Exosc9, Ext1, Ext2, Extl1, Extl2,
Ezh1, Ezh2, Ezr, F11r, F2r, F2rl1, F8a, Faap100, Faap20, Faap24, Fabp3, Fabp5, Faf1, Faf2, Fah, Fahd1, Fahd2a, Fam107b, Fam110b, Fam114a2, Fam117a, Fam117b, Fam120a, Fam120b, Fam120c,
Fam124a, Fam133b, Fam135a, Fam13b, Fam149b, Fam151b, Fam161a, Fam161b, Fam162a, Fam168a, Fam168b, Fam169a, Fam171a1, Fam171a2, Fam171b, Fam174a, Fam174c, Fam181b, Fam184a, Fam193a, Fam193b, Fam199x, Fam204a, Fam20b, Fam20c,
Fam219a, Fam220a, Fam221a, Fam221b, Fam222a, Fam222b, Fam227a, Fam227b, Fam229b, Fam234a, Fam234b, Fam241a, Fam241b, Fam32a, Fam3a, Fam3c, Fam43a, Fam53a, Fam53c, Fam72a, Fam76b, Fam78a, Fam81a, Fam89a, Fam89b,
Fam90a1b, Fam98a, Fam98b, Fam98c, Fan1, Fanca, Fancb, Fancc, Fancd2, Fance, Fanci, Fancm, Fank1, Far1, Farp1, Farp2, Farsa, Farsb, Fasn, Fastk, Fastkd1, Fastkd5, Fat1, Fau, Fbh1,
Fbl, Fbln1, Fbrsl1, Fbxl12, Fbxl13, Fbxl16, Fbxl17, Fbxl18, Fbxl19, Fbxl2, Fbxl20, Fbxl21, Fbxl3, Fbxl5, Fbxl6, Fbxl8, Fbxl9, Fbxo11, Fbxo21, Fbxo22, Fbxo24, Fbxo27, Fbxo28, Fbxo30, Fbxo31,
Fbxo33, Fbxo34, Fbxo43, Fbxo46, Fbxo47, Fbxo48, Fbxo5, Fbxo7, Fbxo9, Fbxw11, Fbxw17, Fbxw4, Fbxw5, Fbxw8, Fcf1, Fcho1, Fcho2, Fchsd1, Fchsd2, Fcsk, Fdft1, Fdps, Fdx1, Fdx2, Fdxr,
Fech, Fem1b, Fem1c, Fen1, Fermt2, Ferry3, Fez1, Fez2, Fgd1, Fgd4, Fgd5, Fgd6, Fgf11, Fgf15, Fgf22, Fgf4, Fgfr1, Fgfr1op2, Fgfr3, Fgfrl1, Fggy, Fh1, Fhad1, Fhdc1, Fhip1b,
Fhip2b, Fhl1, Fhl3, Fhl4, Fhod1, Fhod3, Fibp, Fig4, Fign, Fignl1, Fip1l1, Fis1, Fitm2, Fiz1, Fkbp11, Fkbp15, Fkbp1a, Fkbp1b, Fkbp2, Fkbp5, Fkbp7, Fkbp9, Fktn, Flad1, Flcn,
Flii, Flna, Flnb, Flot2, Flrt2, Flrt3, Flvcr1, Flywch1, Flywch2, Fmn2, Fmnl2, Fmnl3, Fmo5, Fmr1, Fmr1nb, Fn1, Fn3k, Fn3krp, Fnbp1, Fnbp1l, Fnbp4, Fndc10, Fndc3a, Fndc3b, Fndc4,
Fnip1, Fnip2, Fnta, Fntb, Focad, Fos, Foxa3, Foxd1, Foxh1, Foxi3, Foxj2, Foxj3, Foxk2, Foxm1, Foxn2, Foxn3, Foxn4, Foxo1, Foxo3, Foxo4, Foxo6, Foxp1, Foxp4, Fpgs, Fpgt,
Fra10ac1, Frat1, Frat2, Frem2, Frg1, Frg2f1, Frmd6, Frmd8, Frmpd1, Frs2, Frs3, Fry, Fryl, Fscn1, Fsd1, Fsd1l, Fstl1, Fth1, Ftl1, Fto, Ftsj1, Ftsj3, Fubp1, Fuca1, Fuca2,
Fuom, Furin, Fut10, Fut8, Fxn, Fxr1, Fxr2, Fyco1, Fyttd1, Fzd10, Fzd2, Fzd3, Fzd4, Fzd5, Fzd8, Fzd9, Fzr1, G2e3, G3bp1, G3bp2, G6pc3, G6pdx, Gaa, Gab1, Gabarapl1,
Gabbr1, Gabpb1, Gabrb3, Gadd45a, Gadd45b, Gadd45g, Gak, Gal3st3, Galk2, Galnt1, Galnt10, Galnt11, Galnt12, Galnt17, Galnt18, Galnt2, Galnt4, Galt, Gamt, Gan, Ganab, Gapdh, Gapvd1, Garem1, Garin5a,
Garnl3, Garre1, Gars1, Gart, Gas1, Gas2l1, Gas2l3, Gas6, Gatad1, Gatad2a, Gatad2b, Gatc, Gatd1, Gatd3a, Gba2, Gbf1, Gbx2, Gca, Gcc2, Gcdh, Gcfc2, Gch1, Gclc, Gclm, Gcnt1,
Gcnt2, Gcsh, Gda, Gdap2, Gde1, Gdf15, Gdf9, Gdi1, Gdpd1, Gdpd5, Gdpgp1, Gem, Gemin2, Gemin4, Gemin5, Gemin6, Gemin7, Get1, Get3, Gfer, Gfm1, Gfod1, Gfpt1, Gfpt2, Gga2,
Gga3, Ggact, Ggct, Ggcx, Ggh, Ggnbp1, Ggnbp2, Ggps1, Ggt7, Ggta1, Ghdc, Gid4, Gid8, Gigyf2, Gin1, Ginm1, Gins1, Gins2, Gins4, Gipc1, Git1, Git2, Gja1, Gja4, Gjb5,
Gjc1, Gk, Gk5, Gla, Glb1, Glb1l, Glb1l2, Glcci1, Glce, Gldc, Glg1, Gli2, Gli3, Glmn, Glmp, Glo1, Glod4, Glp1r, Glrb, Glrx3, Glrx5, Gls, Gls2, Glt1d1, Gltp,
Glud1, Glul, Glyr1, Gm10549, Gm10643, Gm10644, Gm10699, Gm10717, Gm10778, Gm11175, Gm12258, Gm14322, Gm14326, Gm14401, Gm14403, Gm14418, Gm14443, Gm15217, Gm16253, Gm20390, Gm20422, Gm20431, Gm20441, Gm20449, Gm20503,
Gm20509, Gm20517, Gm20518, Gm20521, Gm20532, Gm20708, Gm21411, Gm21738, Gm21974, Gm21992, Gm26938, Gm26965, Gm27021, Gm28036, Gm28041, Gm28042, Gm28043, Gm28539, Gm28557, Gm29427, Gm2a, Gm3336, Gm3604, Gm3625, Gm37988
